glutaryl-CoA dehydrogenase activity
Canis lupus familiaris, Gene Ontology annotations

Catalysis of the reaction: glutaryl-CoA + 2 H+ + oxidized [electron-transfer flavoprotein] = (2E)-butenoyl-CoA + CO2 + reduced [electron-transfer flavoprotein].

Identifier: GO:0004361
Parent terms: is a acyl-CoA dehydrogenase activity
Aspect: molecular function
Evidence codes: IEA electronic annotation

Genes annotated directly (1):
- GCDH (glutaryl-CoA dehydrogenase): enables, IEA
